# immune system development

Organism: Danio rerio
Source: Gene Ontology annotations
Aspect: biological process
Evidence codes: IBA biological aspect of ancestor

The process whose specific outcome is the progression of an organismal system whose objective is to provide calibrated responses by an organism to a potential internal or invasive threat, over time, from its formation to the mature structure. A system is a regularly interacting or interdependent group of organs or tissues that work together to carry out a given biological process.

Genes annotated directly (2):
- gata2b (GATA binding protein 2b): involved in, IBA
- gata3 (GATA binding protein 3): involved in, IBA

Further genes annotated to more specific terms (28):
- acod1 (aconitate decarboxylase 1)
- batf (basic leucine zipper ATF-like transcription factor)
- ccl25a (C-C motif chemokine ligand 25a)
- cdca7a (cell division cycle associated 7a)
- chd7 (chromodomain helicase DNA binding protein 7)
- cyria (CYFIP related Rac1 interactor A)
- ext2 (exostosin glycosyltransferase 2)
- extl3 (exostosin like glycosyltransferase 3)
- f11r.1 (F11 receptor, tandem duplicate 1)
- il7r (interleukin 7 receptor)
- mcm2 (minichromosome maintenance complex component 2)
- med24 (mediator complex subunit 24)
- msh3 (mutS homolog 3 (E. coli))
- ndrg1b (N-myc downstream regulated 1b)
- nhej1 (nonhomologous end-joining factor 1)
- prkdc (protein kinase, DNA-activated, catalytic subunit)
- rag1 (recombination activating 1)
- rag2 (recombination activating gene 2)
- rev1 (REV1 DNA directed polymerase)
- rnf168 (ring finger protein 168)
- rnf8 (ring finger protein 8, E3 ubiquitin protein ligase)
- samhd1a (SAM domain and HD domain 1a)
- sanbr (SANT and BTB domain regulator of CSR)
- sart3 (spliceosome associated factor 3, U4/U6 recycling protein)
- sema3d (sema domain, immunoglobulin domain (Ig), short basic domain, secreted, (semaphorin) 3D)
- tbx1 (T-box transcription factor 1)
- tcf21 (transcription factor 21)
- xrcc4 (X-ray repair complementing 4)

Identifier: GO:0002520
Parent terms: is a immune system process; is a system development; is a animal gross anatomical part developmental process
Child terms with annotated genes: somatic diversification of immune receptors (12); tolerance induction (1); hematopoietic or lymphoid organ development (16)
